Disease: testicular cancer
Species: Caenorhabditis elegans
Database: Alliance of Genome Resources disease annotations
Description: A male reproductive system cancer that is located in the testicles.
Identifier: DOID:2998
Synonyms: cancer of testis; cancer of the testes; childhood neoplasm of the testis; malignant tumor of testis; pediatric testicular neoplasm; testicular cancers
Parent terms: is a endocrine gland cancer; is a male reproductive organ cancer; is a Testicular Neoplasms
Evidence codes: IEA electronic annotation

Associated genes (12):
- gst-23 (Glutathione S-transferase): implicated via orthology, IEA based on GSTP1 (Hsa)
- F56A4.3 (GST N-terminal domain-containing protein): implicated via orthology, IEA based on GSTP1 (Hsa)
- F56A4.4 (GST N-terminal domain-containing protein): implicated via orthology, IEA based on GSTP1 (Hsa)
- Y45G12C.3 (GST N-terminal domain-containing protein): implicated via orthology, IEA based on GSTP1 (Hsa)
- gst-10 (Glutathione S-transferase P 10;glutathione transferase): implicated via orthology, IEA based on GSTP1 (Hsa)
- pink-1 (Serine/threonine-protein kinase pink-1, mitochondrial): implicated via orthology, IEA based on Pink1 (Dme)
- csp-3 (Non-catalytic caspase homolog csp-3): implicated via orthology, IEA based on Dronc (Dme)
- gst-25 (Glutathione S-transferase): implicated via orthology, IEA based on GSTP1 (Hsa)
- Y32F6B.1 (Solute carrier organic anion transporter family member): marker via orthology, IEA based on SLCO1B3 (Hsa)
- F21G4.1 (Solute carrier organic anion transporter family member): marker via orthology, IEA based on SLCO1B3 (Hsa)
- gst-41 (glutathione transferase): implicated via orthology, IEA based on GSTP1 (Hsa)
- gst-1 (Glutathione S-transferase P): implicated via orthology, IEA based on GSTP1 (Hsa)
